# RSC-type complex

Organism: Gallus gallus
Source: Gene Ontology annotations
Aspect: cellular component
Evidence codes: IBA biological aspect of ancestor; IEA electronic annotation

A SWI/SNF-type complex that contains a bromodomain containing-protein, such as yeast Rsc1 or Rsc4 or mammalian PB1/BAF180. The RSC complex is generally recruited to RNA polymerase III promoters and is specifically recruited to RNA polymerase II promoters by transcriptional activators and repressors; it is also involved in non-homologous end joining.

Genes annotated directly (1):
- PBRM1 (polybromo 1): part of, IEA; IBA

Identifier: GO:0016586
Synonyms: PBAF complex; Polybromo- and BAF containing complex; SWI/SNF complex B
Parent terms: is a SWI/SNF superfamily-type complex
